Organism: Homo sapiens
Source: miEAA, NPInter mature

microRNAs (13):
- hsa-miR-1183
- hsa-miR-378a-3p
- hsa-miR-376c-3p
- hsa-miR-20b-3p
- hsa-miR-153-3p
- hsa-miR-1269a
- hsa-miR-378c
- hsa-miR-378b
- hsa-miR-3134
- hsa-miR-135a-5p
- hsa-miR-217-5p
- hsa-miR-422a
- hsa-miR-3187-3p

microRNA set: SGK2
